Organism: Homo sapiens
Source: ChEA3, ENCODE ChIP-seq library
Content: genes bound by the factor in one ENCODE ChIP-seq experiment

Putative targets (1817):
EEIG1, WDR35, ANKRD17, PACS2, MRPL24, SLC30A6, PCDH9, NOC3L, CRBN, CCR9, SEC23A, NSUN3, PLA2G15, PROCR, CD180, GBX2, NUDT9, DROSHA, NDUFA6, RGS10, TVP23C-CDRT4, SS18L1, BRAP, IL2RG, PPIL4,
SNORD15B, GCAT, RALGAPA1, UBE2F, APOL1, LCLAT1, DHRS1, MRPL43, SMIM26, RDH5, MYOM1, BRD7, MIR3942, RPS6KA5, TPPP2, WAS, FAM86C2P, ALKBH3, TSNAX, TPTEP1, FBXO5, CITED1, RPS6KA3, SPATA2, WDR37,
DDX41, PGK2, RAPSN, NQO2, SIGLEC12, WNK1, TMEM128, SLC12A9, NFKBIZ, SYNRG, TUBGCP3, SEPTIN7P9, AGFG2, STRIP1, USE1, ZCCHC9, ACAD9, GGCT, OSBPL3, OCRL, SFSWAP, TSEN15, ST3GAL4, SCPEP1, CAMK4,
SEPSECS, WFIKKN2, MAGEC2, CRB3, OXTR, PPP6R2, RIN3, SGSM3, CASC3, GAN, FBXO30, CCDC137, FCHO2, MIR4437, TRIAP1, ZNF585B, PCYT1B, TBC1D7, ITPA, PPFIBP1, ELOC, ZBTB44, MRTFA, CCDC80, VPS54,
FRK, SYCE2, MSL1, BBIP1, WEE1, SRP19, LRWD1, WDR75, MED14, CCDC77, NSMCE2, ARL5B, ERP44, MED28, TAF15, IARS1, FAM66C, ABCC4, COMMD2, LAG3, TMEM94, TTI2, TMEM131, ZNF85, SREBF2,
HSCB, SEC23B, CD33, CAHM, CHCHD2, YPEL3, TLX1, CCL24, TESMIN, MAD1L1, TLE4, ZNF782, CA8, H3C13, LIN9, IRAK1BP1, ASAH2B, MAP3K12, CIB4, ARMC10, MIR410, RRP7BP, USP3, LTBR, HAND2,
SPAG9, PIGX, APPL2, ATR, LMO2, SPTA1, PIMREG, SNAR-G2, NIF3L1, ADGRD2, NR2C2, ZNF222, WDR89, CETN3, C1GALT1C1, EEF1AKMT2, UGGT1, HNRNPK, DNAJC10, HEMK1, FGF22, NCKAP1L, SRP54, SUZ12, RNGTT,
PTCH2, EIF4E1B, RALA, DHRS11, CCDC169-SOHLH2, USPL1, TNFAIP1, KHSRP, POM121C, NIBAN2, RNF181, WDR4, CDK5R1, BCDIN3D, PI16, SEC11C, NOP58, ZNF878, GTF3C1, GALNT10, FANCI, DHX37, ZNF585A, NBPF3, CRYBB1,
NOL11, SYNM, PPP2R3C, ACTR6, DCTN3, STRAP, PPWD1, CCDC40, ZNF592, MEGF9, GPATCH3, CSPG4, RCC2, CCNK, NOP2, MYO1F, SMYD4, CKAP2, UNC5A, H2AC6, TOMM22, TAS2R60, CCDC124, ICAM1, MPZL1,
KCTD5, NDUFAB1, SNRPC, ATP7A, KANK1, PIK3R3, GPR161, BBS1, UQCRC2, LCE3D, BEX1, NSMCE1, UFM1, TBC1D2, TPPP3, GSEC, TNFSF13, ACAD10, ARFIP1, ADIPOR2, TMEM86A, UPF3A, AQP10, RIC8B, TSN,
RRAGD, SIK1, AKAP17A, TMX3, FABP3, RPL7A, MCIDAS, ANKRD31, MIR1304, MRPL45, CD151, CYP51A1, WASHC5, LTV1, OR2L13, SANBR, MIR3928, SLC5A6, HNRNPR, SLC9D1, PLEKHH1, SETD6, INTS12, FARSB, LAMB3,
NDST1, GSTM4, KATNB1, KIF20B, PCGF3, RNU11, MCEE, ASB8, MIR2861, ABTB2, NVL, APTX, BCKDHB, SFXN4, MRTFB, LIN7C, GCSH, HSD17B7P2, SP140L, SLF1, YIPF2, FAM204A, ERAP1, SELENOP, TUBG1,
ZNF702P, PLD1, SCAF4, C9, TRMT1, ARHGAP27, GIMAP5, PSMA6, SAP30L, SREK1, PTGS2, DTWD2, PALM3, ATP6V1E1, SNX13, LEFTY1, COBL, MRPL23-AS1, GMFG, SPRED1, NDUFS7, SLC20A1, RERE, COPB2, ZNF559-ZNF177,
S100A1, SHOX2, FXYD6-FXYD2, DHCR7, ZNF35, ALAD, SLC67A1, HS2ST1, TRPM7, TTLL5, RLF, PDHB, MTF1, CCDC92, RHOXF1, GSTZ1, SAR1A, ZFHX2, ACACA, SLC22A8, CES3, STARD8, DEF8, RCAN2, IRF6,
ECH1, FCMR, CRYBB2P1, PKM, RALGAPB, GNAQ, MINDY4, ATP1B3, TSR2, GYPE, MAP3K3, TUBA1A, BICRA, UBLCP1, NUP155, UQCRFS1, MTHFD1, FAM13A, SH2D7, TMEM177, ZNF563, GTF2F2, IFT54, PANX1, ABCD3,
TVP23B, LSM1, KRT3, OR51I1, SYT5, CBY3, SLC7A5P2, CCDC51, RALB, CHP1, TMEM186, PSMD13, VTI1A, MAP3K10, LRRC14, ESR2, DDX11, NUP62, FAM90A1, CIMAP1C, ITGB5, TLR5, MNS1, COXFA4, DNAJB9,
FLT3LG, SDHC, SLC25A6, PCDH10, KLF2, HCCS, UBR7, SF3A2, AGL, DNAJC13, PHC1, SVOPL, RMI1, RGS16, TPH2, APOOL, TSLIG3C, MIR922, MIR4470, RANBP6, EBLN3P, MCM2, SNORD17, B3GNT3, TRIM32,
TFIP11, SCN1A, ZNF324, ADGRL1, SLC9A2, CTHRC1, B4GALT4, ZDHHC6, HPCAL4, PMS2P5, DNMT3A, RAB11B, GPN1, TGM5, SETDB1, RPAP1, ELAC2, TTC28-AS1, DHX30, PIGA, BEND6, RHOBTB2, UFL1, JMJD7-PLA2G4B, DDOST,
PYDC1, RIMKLA, SLC13A2, DHX57, ETV6, SNX14, TRNT1, MESP2, RPL36AL, PSRC1, CARS1, IBTK, QRSL1, REXO4, UBE3B, MRE11, ZNF577, LRRC46, WDR18, BUB1B, LAMB2, UTP11, ELP4, TFAM, COP1,
GBGT1, AFG2A, IL13RA1, PPP2R5A, TSGA10, BIK, SNRPG, EREG, VPS50, ZNF20, GATAD2A, PSME3, SOWAHD, PDIA3, TMED8, TADA2A, DHDH, LCORL, SLC20A2, FIGNL1, SRSF5, ARHGEF11, GON4L, PMS2, METTL18,
P3H2, MTERF1, HTT, GARIN1A, FAM167B, ERLIN1, CLGN, PLEKHM3, CCT3, NTHL1, ENPP3, CRISPLD2, SLC66A2, ZNF512B, RAD51AP1, PCBD2, IGF1, ZNF333, MS4A13, FLAD1, HBZ, SLC25A53, PHKA1, CEP135, NRIP1,
UCHL5, FN3K, ZNF347, SLC37A1, LRFN3, ATG10, RABL2A, RPS6KC1, ARHGEF12, ALG6, TMEM150B, ZNF519, CEP112, COX6A1, ITSN1, RPSA, PGAM5, PLA2G3, PSMA5, RBM19, AP2A1, DDX56, STARD4, PSIP1, DMAC2L,
CDK11B, ING4, TXNRD1, CLCNKB, LYZ, SPATA9, NDUFAF4, SFXN2, ZNF346, CBR3, SLIRP, FDFT1, ATP6V0A1, R3HDM4, MTX1, SLC38A10, TMEM11, PGBD2, EXOC5, XPR1, GPATCH4, KLF4, EWSR1, ALKBH4, TUBAL3,
ZC3H14, ABCA5, SPG21, KIF14, YKT6, RSPH3, POLR1H, POU4F1, POLR1D, APOC1P1, ZNF815P, LALBA, PRMT9, SUSD4, CAPN12, POMT2, HIGD2B, MIR1208, SLC22A3, LIPH, CITED4, NDUFB3, ST20, PALS1, CRYL1,
STIL, TNFSF12-TNFSF13, SRGAP1, RABL2B, NPHP1, LUM, MAP3K7, SNX16, UBE2D4, TAF2, RPIA, PIAS2, SLC68A1, TIGD6, PDSS2, STAG3, BARD1, COPS7B, ARL2-SNX15, RANBP3L, IRGQ, SLC23A2, PFAS, MIR490, IGF2BP1,
DDX60L, TRIM8, LRRC58, TMEM39A, WDR19, MATCAP2, KRABD5, ZNF417, COX7B, MVK, SOX21, TLE5, HELT, EPG5, H2BC8, SIRT4, VPS26A, TRMT1L, ZNF641, RDH10, TOP3A, OSBPL2, SPAG5-AS1, MRPS24, MRPL48,
SCNM1, ERICH1, LYAR, SLAMF8, MIR1238, MCM3, NUP153, SIGLEC6, MED30, CORO1A, RPRD2, PINK1, FBXL6, ERGIC3, PLLP, MPP2, ABHD17C, PBX1, RUFY1, RAD21-AS1, E2F7, TOR1A, CALR3, GCC2, BAK1,
PTPN22, TFEB, CPAP, BBS4, FUT7, MED7, UGDH, COL8A2, WDR55, MUC12, ZNF189, FAM151B, IDH3A, RHCE, PLAU, RBBP9, ZNF658, LRRC25, GPR20, COMMD1, PRMT5, NMUR1, FBXL19, LINC00520, TTLL6,
SPMIP8, UTP14A, ZNF207, C3, PISD, CYLD, HCN3, POLR3A, TFB2M, ZNF562, MAP2K5, APBA2, P3H4, PRICKLE1, PPP4R1, PILRB, TOR1AIP2, LYRM7, LINC01194, COA4, ARL2, PPME1, CKAP4, SMUG1, CHERP,
EPB41L2, BIRC3, MTF2, EIF3M, SNORA61, ATP5PB, PPP6C, SLC2A4, MRM3, PTAR1, SOAT1, ANKRD18B, FBXO48, RMDN3, RAB4B, MTG2, POLD1, SELPLG, MIR423, THOC5, ARHGAP26, EFNB1, SEC24B, RNF185, LCP1,
DHX58, ZNF626, ZCCHC17, PARD3, ANAPC1, KAT7, MIR1538, KIAA1191, CSRP2, XAB2, RWDD3, AIG1, RSPRY1, STARD3NL, PSMD14, ARMC1, DHODH, GOLIM4, ZNF548, LTF, APBB1, ABL2, POLR2J, NR1D1, ZFP69,
ETS2, SMG6, ARHGAP11A, TRPC1, KIAA1586, RD3, HYCC2, INPP5J, SIK3, PAICS, SETD7, COPE, MFAP1, GTF3C6, CTNNBL1, RAB4B-EGLN2, CIDEC, CNKSR3, SLC15A4, ZNF582, CEBPA, MACF1, COL6A2, UBFD1, CLCN2,
SPIN3, EGFLAM, MRPL58, PSMC6, SH3KBP1, ZNF180, AIDA, LYRM4, RETSAT, NUDT21, SLC25A12, PDCL3, DZIP1L, RBMXL3, CSF1, ZNF768, DAPK2, WT1, DKC1, HECW1, TAF1A, TMEM138, F12, ESCO2, CDC37,
CDC50A, PARK7, SUPT3H, BRMS1, ZNF45, AGO3, UQCRB, ZNF621, MRPL22, PMM1, ZNF528, TMC1, SMAD7, FOXD3, PHETA1, CAMSAP1, NUDT4B, TENT2, XPO4, GP6, TMTC3, POLR2J3, SNAPC3, DHRS4, KCNC4,
GLUD2, RBM14, ATP23, PLS1, KATNAL1, KHDRBS3, NDUFA10, CCNYL1, SLAIN1, ADRA2C, ANGPTL1, CCNE1, ZFAT-AS1, MCMBP, NEMF, ZC2HC1C, ING2, SELENOS, SYN1, CDC23, KIF13A, TUBB3, TNRC6A, ST13, THRAP3,
ERVFRD-1, PDGFRL, RFT1, PSMC1, E2F8, FAM199X, PRR5-ARHGAP8, SKIC3, ERCC2, DHX36, SMC3, FBXO32, UPF3B, TNFAIP8, EMBP1, DHRS13, MIR210HG, SLC16A9, TIMM17A, THADA, CMPK2, ARFGEF2, VTRNA1-2, SNX21, RHD,
PTPN12, LYSMD1, GNA13, MGAT1, IGF2BP3, ZFYVE1, HIBADH, ZNF202, BMPR1A, POLQ, PLEKHG6, RBM33, BMP6, SPATA21, MIR2110, ZNF614, AKAP7, ABHD8, CXADR, TSC2, CREBL2, XTBD1, ADGRD1, EIF3D, TLL2,
ENPP1, CENPP, MRPL14, CLIC2, MYBPC2, SOS2, PIK3CA, OLFML2B, PHF6, RAB3D, ZSWIM4, GTF2E1, FBRSL1, TECPR1, RRN3, S100Z, ZNF91, CRK, PEX26, ZNF286A, SPIN1, ZNF286B, PSMC3IP, SAV1, OR52A1,
HAPLN3, TICAM1, UBE2W, MXRA7, ZBED6, GPAT3, NFX1, H3-3A, MRPL33, WDR3, GZF1, NKIRAS2, NPPC, RINL, NCOA7, FPGT, SRP68, CIITA, ALDH6A1, CFAP36, BORCS8-MEF2B, MESP1, EXOC7, SHC2, DLG1,
IMPA2, NOS1AP, ISOC1, RETREG3, DSCC1, MZT2B, OSBPL6, AXIN1, CLYBL, COMMD6, REEP5, MANSC1, PPP1R3C, ARPC3, COX5B, CWF19L2, MSS51, MIR4508, MIR4690, PRDM4, LHPP, XIST, SLC9B1, LLPH, PCCA,
TFB1M, ZNG1E, PPHLN1, GTF3C2, HECTD1, KIAA0513, OGN, TEX10, SMAD1, H3P6, POLB, MANEA, MME, ANAPC13, CDC6, APOBEC3C, PAXBP1, SDHAP3, ZC3HC1, CAPG, LEP, MED16, WDSUB1, MSL2, DCAF15,
VPS4B, CNTNAP2, EBPL, MTHFD2L, PTGER4, MIR4784, S100A10, GPATCH8, BDH2, MON1A, AP2B1, ERCC6, PPP1R1C, NOL6, HLCS, BEST1, SAMM50, GCNT2, PITPNA, FAM156A, HAS3, KCTD9, AURKC, NDUFS1, LGALSL,
C1GALT1, PREX2, ART5, POFUT4, ASB9, PRPSAP2, HACD2, GIN1, LSM10, DNAH7, ERLEC1, OXNAD1, TDP2, ZBTB26, NSL1, ZMYM1, DISP1, CEP162, MIR4256, NCK2, MIR4311, HPS3, MIRLET7BHG, ZNF546, SUCLA2,
SF3A1, EDEM2, TSG101, ATP8A2, ZNF160, TRAPPC11, RBM14-RBM4, GABBR2, PSMD7, UMPS, LSG1, ZNF575, HSD17B11, ZNF726, HELLS, MBOAT1, MRPL9, ERCC5, IWS1, PPM1B, PYY, MREG, SLC25A39, MFSD1, PKD1,
EGF, MIR382, SIX1, ULBP2, DCAF16, PPP2R3B, TTC21B, ACOT8, RAET1L, SLC38A12, VOPP1, VCF1, RWDD1, PRPF8, SPNS1, NAE1, VPS53, TSTD2, MIR632, RTTN, FGF13, ZC3H18, AARSD1, POLR1F, FANCD2,
PIAS4, ZC2HC1A, LRRIQ3, BTBD7, IQCB1, H2AC1, DTX4, ZNF846, ELOF1, MZT1, PRMT3, IFT38, ARL6IP5, PKLR, MAGED2, OLA1, CSTF3, EXO1, DUSP21, PRDM10, DSCR8, TEX264, TM6SF2, RBMX2, ACVR2A,
FXYD2, NIPSNAP3B, TEX9, CHID1, PXYLP1, LPXN, KREMEN1, TIMM10, MRPL1, ANKRD10, ANKS1B, THAP5, CENPH, PITX3, FHIP1B, GTF2H5, PAQR7, UBE2F-SCLY, MATCAP1, RNFT1, FAM3A, VDR, CDKL3, TNFSF12, CNOT8,
SPTY2D1, TP53INP2, SEMA4B, GRAMD1A, DOT1L, SUPT5H, ANKLE2, DENND4A, PVR, AZIN1, NSUN2, PAK1IP1, KISS1R, YIPF4, METTL14, ZMAT3, ACHE, CDC42SE2, SUGP2, SULT1A2, ANP32A-IT1, MTMR4, MAST4, ARIH2, RICTOR,
WASHC2C, MBD5, SELENOI, PAQR5, SERAC1, FIBP, IL18, ACP1, ASB16, CHRNA2, MEAF6, ZNF416, SCG3, SPTBN2, RAET1K, RPP40, HAUS7, NHLH1, MIR3184, ALPK1, TPR, CTNS, FCF1, FLT3, CCDC15,
MICU2, CCDC110, ZG16, SOHLH2, NMRAL2P, SPIN2B, FAM86HP, MIR3714, WDR77, ARHGEF15, CLEC2B, BICD1, B4GALNT3, EAF2, RAPGEF6, PYGM, MAP4K2, SPEF2, ZNF451, APOBEC3B, SNORD58B, SPIDR, MRRF, PRPSAP1, PRSS58,
LMAN1, PALB2, COMMD3-BMI1, CHST6, CDK13, NOP10, ANAPC10, CCDC169, ZCCHC18, AMER3, SYNPO2L, TSNAX-DISC1, SMARCA4, TRMT5, DAB1, ZNF426, LTN1, ELF3, ERN1, FGF18, CEP290, NHLRC2, GNG3, CCDC191, LRRC8D,
OGDHL, B9D2, SBNO2, LRRFIP2, FAR1, NGFR, SEC24A, MDM4, EFS, DDX39A, C1R, TOMM40, UTP25, FAN1, NIPAL1, SWT1, ST7L, USP22, KIF19, LRP6, MYH16, GPR152, MTCL1, COIL, AFG3L1P,
CFL1P1, TIPARP-AS1, EIF2B3, CYTH4, GPRASP3, KLHDC4, FPGT-TNNI3K, POP5, RAB39A, DHDDS, RAB40B, GDAP2, SNAPC1, CUL9, ZNF182, LINC00163, ZNF350, IPPK, ARHGAP22, MIR4740, GMPR2, TVP23C, NDUFV3, ANGPTL7, TMEM72-AS1,
SPATA4, CNST, AMER1, NEK10, CYP8B1, VTA1, WDR62, MTMR2, ZNF501, ORMDL1, EED, TRIM35, ROMO1, BOK-AS1, SUOX, PAG1, YWHAB, RPL32P3, HEATR5B, ZFYVE9, SEMA3G, ST3GAL1, CDK11A, ROCK1P1, ANKMY2,
LUZP1, MIR2278, ARPC1A, MIR378D1, ESAM, DCAKD, CAPZA1, MED1, MRTO4, SBF2, AGO2, PLBD1, AP5M1, HIP1, ZNF566, FNBP1L, CERS5, PKP2, GUCY2EP, NAA20, ANKEF1, UROS, FAM167A, ZNHIT6, FRZB,
SLC35B1, EFHB, CHST8, EEF1B2, HEATR1, PPP5C, CD6, PRR15L, TRIP11, IGF2BP2, DNALI1, TYW1, EEIG2, MIR126, MTSS2, ZNF564, PTEN, ARMC6, LRRC8E, NFKB1, P4HTM, POMZP3, BRCC3, NUDT4, TAPBPL,
CCDC180, RAD9A, ABHD1, RND3, RGS5, STRN, MPZL3, FAM76A, MIR1539, FCER1G, NRP2, WDR48, MADD, GADD45G, FCRLA, VAMP3, PICK1, GGH, UBE2Q2P1, SLC12A2, SMTNL1, WNT9B, CEBPZ, SDR9C7, CDC26,
LINC00221, POGLUT1, SMPD3, EIF3J, MTCH2, SCRN3, CCZ1, VPS18, SAYSD1, POLH, MPP7, NACC1, SEC63, CCS, ELMOD3, MIR1469, SLC31A1, CPSF3, KLHL5, RBP2, PLCB2, TUT7, PLEKHM1P1, NSD2, MICU3,
INSR, ACAT2, VCF2, STX2, TP53BP1, BABAM1, POLE4, PTGER1, MIR1289-2, MIR92B, CASK, COMMD3, MIR26A1, FHIT, COQ10B, ECSIT, GUSB, TRAPPC2, CCT6A2P, HTR7P1, FBXL2, CDC14A, PYY2, CRYZ, DNAJA1,
PPP2R1B, DMXL2, FTSJ1, HTR7, ARID4A, ZNF354A, ZKSCAN8, KLHDC1, RHOBTB1, AMZ2P1, MRPS26, DISP3, TUBB4A, PROKR2, PSMG1, CASP9, RASD1, ATP5MC1, INPP5D, CWF19L1, UBR4, ARMCX6, SEPTIN7P2, PGAP1, CD3D,
UTP6, FBXL13, VPS26C, RTL6, DDX54, TSKU, MED13L, FAM133B, BCRP3, CCDC9, MED21, DSCR4, RIDA, SETD4, FKBP1B, CYP2S1, FAM171B, HBP1, TRAP1, TMEM41B, E2F6, JMJD7, NKX2-1, SPSB1, MIR369,
CD37, ATP8A1, ZNF484, FAM99B, KCNMB4, ANKRD9, GRINA, SPINK4, SRD5A1, NUP210L, ANKRD30BP2, GOPC, MYBBP1A, ZNF706, M6PR, PITX1, RIMKLB, EIF2S3, KIF26B, TPGS1, ADPRH, ANO5, ARHGAP40, VBP1, NGRN,
CLCN5, ENTPD4, MYORG, KIAA0825, AAGAB, ZNF671, POLR2J4, FKTN, MYL5, SAP18, FOXG1, NUB1, FZD5, SP8, NRCAM, RIGI, HTATSF1, ARPC5L, CHAMP1, GSTM2, ATP10D, KDM5A, CYRIB, TNRC6B, CCDC25,
DYNLT3, GINS2, HBD, KCNQ5, ZNF808, ZNF211, CDK5RAP1, RECQL, WASHC2A, PCIF1, BRK1, SHMT1, FAM32A, RNF43, LMOD1, PAIP2B, GPN3, CAMK1D, MIR181A2HG, PTMS, PDGFRB, ATG14, H2BC21, ITGA10, CCDC134,
FAHD2A, UBE2D3, PPP1R16B, ZNF133, UBXN2A, CHD3, ARHGAP12, XKRX, DNAJB3P, DCAF1, CLDN7, CIRSR, B3GALNT2, BABAM2, MOSPD2, SIRAL1, KCNMB3, VAMP2, PERP, DNAAF10, ISCA2, MCPH1, WDR33, CEP57, ZNF684,
SASS6, ATP7B, C1QBP, FSBP, KCNJ4, ADAMTS4, MIR4687, CLTA, SARS2, VPS35, EMC1, TFCP2L1, KIAA2013, CAMP, TYW1B, ILF2, BTBD10, CDK19, ADM2, TPP2, RBM42, DOCK8, PTCD3, DOCK3, PSMD4,
KIAA0232, IP6K1, KLLN, SIPA1, ALS2CL, LRIG2, MIR24-2, TWF2, MRPS9, UNG, ZNF408, TSC22D3, RGL3, GOLM2, ARMC2, ANKRD26, FBH1, TNKS2, KDM6A, ZNG1C, HERC1, N4BP1, NPHP3-AS1, PLXNB3, PTENP1,
IQCH, CREB1, SH2D1B, FOXM1, RDM1, GFOD2, VASH2, MYO3B, ATG16L2, ASB3, EVI5, MCCD1, LINC-PINT, FBXL17, POLE2, ACAD8, FOXN2, PBLD, ZDHHC7, MOB1A, IL34, EIF2AK4, NMNAT1, NUDT6, SEPHS1,
GPR158, SLC25A24, SEC61G, BATF3, ZNF284, FYRD1, TSPYL4, TRIM56, MRPL10, PATZ1, DDX6, MED9, PORCN, SOSTDC1, SLC35G2, ZNF18, DNAAF5, RRP15, FUT6, TRIP4, KANK3, HBA1, DERL3, LRRTM1, KAZN,
STRADB, TMED10, THSD1P1, CTNNBIP1, NPHP3-ACAD11, GHRL, RASSF4, DCST2, BBS5, TTLL7, FADS6, SELENBP1, GDPD3, EEF1DP3, ZNF503-AS1, ERMN, RRAGC, SCO1, FRAT1, ATXN7L1, CALML4, CLEC3B, FAM91A1, MORN2, IPO11,
ADPGK, BORCS8, ZNF597, LINC00200, PAF1, SEMA3C, GLA, CILK1, ZNF517, TULP1, PSMD2, ZNF493, ARID3B, AGBL2, ACAD11, WBP2, EXO5, CYP46A1, TBX19, ATP5MG, SKP1, TUBGCP4, QPCTL, ORC1, LITAF,
MAU2, CRELD2, MTRF1L, SCAMP2, TNFSF10, NIP7, HEYL, TNNI3, TMEM14A, CHTOP, WSCD2, MIR10B, SUGT1, DCK, LRRC37BP1, BDNF-AS, BOD1L1, RAB2B, NAA35, UBA7, ITGB7, STAM, RNF183, MALT1, NPHP3,
PER3, IFI27L2, PSORS1C2, RASA4, RTN4RL1, HSPA12A, NTS, GTF3C5, IRS2, WWP1, DIXDC1, ACBD7, RPUSD4, NBEAL1, CHD8, HINFP, EAPP

Experiment (factor, cell type, genome): KDM5B K562 HG19
